Organism: Homo sapiens
Source: PanelApp Australia gene panels (green: diagnostic grade; amber: borderline; red: low evidence)

Genes on the panel (152):
- ABCC6: red, (unknown; Moyamoya disease)
- ACE: red, ({Stroke, hemorrhagic})
- ACTA2: green, (monoallelic; Multisystemic smooth muscle dysfunction syndrome,613834; Aortic aneurysm familial thoracic 6,611788)
- ACTB: green, (monoallelic; Becker nevus, somatic mosaic, MIM# 604919) PMID:28347698
- ACVRL1: green, (monoallelic; Telangiectasia, hereditary hemorrhagic, type 2 (600376)) PMID:21378382; (monoallelic; Telangiectasia, hereditary hemorrhagic, type 2  600376); (monoallelic; cerebral pulmonary arteriovenous malformation; pulmonary arteriovenous malformation) PMID:16542389
- ADA2: amber, (biallelic; Sneddon syndrome  182410; Polyarteritis nodosa)
- ADAMTS3: green, (biallelic; Hennekam lymphangiectasia-lymphedema syndrome 3 (618154)) PMID:28985353 PMID:30450763
- ADGRG1: red, (bilateral frontoparietal polymicrogyria MONDO:0011738)
- AKT1: green, (monoallelic; Proteus syndrome, somatic	176920) PMID:33030203 PMID:21793738; (other; Cowden syndrome 6 615109; Proteus syndrome, somatic 176920) | red, (other; Proteus syndrome, somatic 176920; Cowden syndrome 6 615109) PMID:23246288
- AKT3: green, (monoallelic; Megalencephaly-polymicrogyria-polydactyly-hydrocephalus syndrome 2 (615937)); (monoallelic; Megalencephaly-polymicrogyria-polydactyly-hydrocephalus syndrome (615937)) PMID:23745724 PMID:22729224; (monoallelic; Megalencephaly syndromes) PMID:22729224 PMID:28969385
- ALG8: red, (biallelic) PMID:12480927 PMID:15235028
- ALX3: red, (biallelic; Frontonasal dysplasia 1 136760) PMID:15127764
- ANGPT2: green, (both monoallelic and biallelic (but biallelic mutations cause a more severe disease form); Lymphatic malformation-10, MIM#619369; Primary lymphoedema) PMID:32908006 PMID:34876502
- ANGPTL6: green, (monoallelic; Cerebral aneurysm) PMID:29304371 PMID:33106390
- ANO1: amber, (monoallelic; Moyamoya disease 7, MIM# 620687)
- ANTXR1: red, (biallelic; GAPO syndrome MONDO:0009263) PMID:24664815
- AQP1 (aquaporin 1 (Colton blood group)): red, (unknown; [Blood group, Colton] 110450; Aquaporin-1 deficiency) PMID:11463012
- ARAF: amber, (x-linked; Lymphatic malformation, MONDO:0019313, ARAF-related) PMID:31263281
- ARAP3 (ArfGAP with RhoGAP domain, ankyrin repeat and PH domain 3): amber, (monoallelic; Lymphoedema, MONDO:0019297, ARAP3-related) PMID:32908855
- ARL6IP6: red, (biallelic; Cutis marmorata telangiectatica congenita) PMID:31142202
- ARX: red, (Cerebral Malformation Disorders)
- ATM: green, (biallelic; Ataxia-telangiectasia, MIM#	208900)
- ATP2A2 (ATPase sarcoplasmic/endoplasmic reticulum Ca2+ transporting 2): green, (monoallelic; Darier disease, MIM# 124200) PMID:30085326 PMID:26154588
- ATR (ATR checkpoint kinase): red, (biallelic; Seckel syndrome 1  210600) PMID:12640452; (monoallelic; Cutaneous telangiectasia and cancer syndrome, familial, MIM#	614564) PMID:22341969
- BRAF: green, (other; Sporadic vascular malformations) PMID:29316280 PMID:30544177; (monoallelic; Melanocytic naevus syndrome (MONDO:0044792; MIM#137550)) PMID:31111470; (monoallelic; Cardiofaciocutaneous syndrome 115150; Noonan syndrome 7 613706) PMID:21396583 PMID:19206169 | red, (other; Sporadic vascular malformations) PMID:29316280 PMID:29461977
- BRCC3: amber, (x-linked; MoyaMoya Disease, syndromic, MONDO:0016820) PMID:21596366 PMID:33868155
- CARD14: amber, (monoallelic; Inflammatory linear verrucous epidermal naevus) PMID:34116062
- CBL: green, (monoallelic; early-onset moyamoya angiopathy; Noonan syndrome-like disorder with or without juvenile myelomonocytic leukemia, 613563) PMID:25283271 PMID:28343148; (monoallelic; Noonan syndrome-like disorder with or without juvenile myelomonocytic leukemia 613563) PMID:19571318 PMID:20619386
- CCBE1: green, (biallelic; Hennekam Lymphangiectasia-Lymphedema Syndrome; Hennekam lymphangiectasia-lymphedema syndrome, 235510)
- CCDC88A: red, (biallelic; ?PEHO syndrome-like, 617507) PMID:26917597
- CCM2: green, (monoallelic; Cerebral cavernous malformations 2; Cerebral Cavernous Malformation) PMID:14624391 PMID:20301470 | amber, (monoallelic; Cerebral cavernous malformations-2, MIM# 603284) PMID:21543988 PMID:14624391
- CDC42: red, (unknown; Takenouchi-Kosaki syndrome 616737) PMID:26708094
- CDKN1C: amber, (monoallelic; Beckwith-Wiedemann syndrome 130650)
- CELSR1: green, (monoallelic; Lymphatic malformation 9, MIM# 619319) PMID:31215153 PMID:31403174
- CEP152 (centrosomal protein 152): red, (biallelic; Seckel syndrome 5  613823) PMID:21131973
- CEP63: red, (biallelic; Seckel syndrome 6  614728) PMID:21983783
- CHD4: amber, (monoallelic; Moya Moya; Sifrim-Hitz-Weiss syndrome, MIM#	617159) PMID:31474762
- CHD7: red, (monoallelic; CHARGE syndrome 214800) PMID:16155193 PMID:15300250
- CNOT3: amber, (monoallelic; Moya Moya; Intellectual developmental disorder with speech delay, autism, and dysmorphic facies, MIM#	618672) PMID:31474762
- COL3A1: green, (monoallelic; Ehlers-Danlos syndrome, type IV  130050)
- COL4A1: green, (monoallelic; Angiopathy, hereditary, with nephropathy, aneurysms, and muscle cramps, MIM# 611773; Brain small vessel disease with or without ocular anomalies, MIM# 175780) PMID:27794444 PMID:25719457
- COL4A2: red, (monoallelic; Stroke, hemorrhagic MIM#614519) PMID:22209247
- CPAP: red, (biallelic; Seckel syndrome 4  613676)
- CRB1: red, (monoallelic; Pigmented paravenous chorioretinal atrophy MIM#172870)
- CSPP1: red, (unknown; Inflammatory linear verrucous epidermal naevus (ILVEN))
- CTSA: red, (biallelic; galactosialidosis MONDO:0009737)
- DCX: red, (lissencephaly spectrum disorders MONDO:0018838)
- ELMO2: green, (biallelic; Vascular malformation, primary intraosseous, MIM#606893) PMID:27476657
- ENG: green, (monoallelic; Telangiectasia, hereditary hemorrhagic, type 2 (600376)) PMID:21378382; (monoallelic; Epistaxis (HP:0000421); Spinal arteriovenous malformation (HP:0002390)) PMID:16542389; (monoallelic; Telangiectasia, hereditary hemorrhagic, type 1 187300) PMID:15024723 PMID:20301525
- EPHB4: green, (monoallelic; Capillary malformation-arteriovenous malformation 2, MIM#618196) PMID:27400125 PMID:28687708; (monoallelic; Capillary malformation-arteriovenous malformation 2, 618196); (monoallelic; EPHB4-associated vascular malformation spectrum MONDO:0700080) PMID:34040196 PMID:34231312 | amber, (monoallelic; Capillary malformation-arteriovenous malformation) PMID:31300548 PMID:30760892
- ERG (ETS transcription factor ERG): green, (monoallelic; Lymphatic malformation 14, MIM#	620602) PMID:36928819
- FAT4: green, (biallelic; Hennekam lymphangiectasia-lymphedema syndrome 2, 616006; Van Maldergem syndrome 2, 615546) PMID:24913602
- FBXL7: red, (biallelic; Hennekam syndrome; lymphedema) PMID:31633297
- FDFT1: green, (monoallelic; porokeratosis MONDO:0006602, FDFT1-related) PMID:38653249
- FGFR1: green, (monoallelic; Epidermal naevi) PMID:26942290
- FGFR2: green, (monoallelic; Keratinocytic epidermal naevi) PMID:9728990 PMID:31937562
- FGFR3: green, (monoallelic; Epidermal naevi; Syringocystadenoma papilliferum) PMID:22499344 PMID:16841094
- FLT4: green, (monoallelic)
- FLVCR2: green, (biallelic; Proliferative Vasculopathy And Hydranencephaly-Hydrocephaly Syndrome) PMID:20206334
- FOXC2: green, (monoallelic; Lymphedema-distichiasis syndrome, 153400; Lymphedema-distichiasis syndrome with renal disease and diabetes mellitus, 153400) PMID:11078474
- FOXM1: amber, (monoallelic; Moyamoya disease MONDO:0016820) PMID:38969938
- GATA2: green, (monoallelic; {Myelodysplastic syndrome, susceptibility to}	614286; Emberger Syndrome 614038) PMID:21892158
- GDF2: green, (both monoallelic and biallelic; Telangiectasia, hereditary hemorrhagic, type 5 615506; pulmonary arteriovenous malformations) PMID:23972370 PMID:27081547 | red, (monoallelic; Telangiectasia, hereditary hemorrhagic, type 5, MIM# 615506) PMID:23972370
- GJA1 (gap junction protein alpha 1): green, (monoallelic; Oculodentodigital dysplasia 164200) PMID:23550541 | red, (unknown; Inflammatory linear verrucous epidermal naevus (ILVEN)) PMID:27890787
- GJA4: green, (other; Cavernous hemangioma)
- GJC2: green, (monoallelic; Lymphedema, hereditary, IC, 613480)
- GLMN: green, (monoallelic; Glomuvenous malformations (138000)) PMID:11845407; (monoallelic; Glomuvenous malformations, MIM#	138000) PMID:23375657 PMID:30460983
- GNA11 (G protein subunit alpha 11): green, (monoallelic; Extensive dermal melanocytosis; Phakomatosis pigmentovascularis) PMID:26778290; (other; Somatic hemangioma; Phacomatosis pigmentovascularis, somatic) PMID:30677207 | red, (other; Somatic hemangioma) PMID:30677207
- GNA13: amber, (monoallelic; Ito hypomelanosis MONDO:0010302) PMID:39966435
- GNA14: green, (monoallelic; Kaposiform endothelioma; Tufted angioma) PMID:27476652; (other; Tufted angioma; vascular tumours) PMID:31423605 PMID:31707589 | red, (other; Tufted angioma; Anastomosing hemangioma) PMID:31423605 PMID:31707589
- GNAQ: green, (other; Sturge-Weber syndrome, somatic, mosaic 185300; Capillary malformations, congenital, 1, somatic, mosaic 163000) PMID:30920161; (monoallelic; Extensive dermal melanocytosis; Sturge Weber syndrome) PMID:26778290 | red, (other; Sturge-Weber syndrome, somatic, mosaic 185300; Capillary malformations, congenital, 1, somatic, mosaic 163000) PMID:30920161
- GNAS (GNAS complex locus): green, (monoallelic; McCune-Albright syndrome) PMID:12970318 PMID:15126527
- GNB2: red, (monoallelic; Sturge-Weber syndrome, somatic, mosaic) PMID:34124757
- GPAA1: amber, (monoallelic; Vascular malformation, MONDO:0024291, GPAA1-related) PMID:32533362
- GPRASP1 (G protein-coupled receptor associated sorting protein 1): amber, (x-linked; Arteriovenous hemangioma/malformation, GPRASP1-related, MONDO:0001256) PMID:37787182
- GUCY1A1: green, (biallelic; Moyamoya 6 with achalasia; Moyamoya 6 with achalasia, 615750) PMID:24581742 PMID:26777256
- HBB: amber, (biallelic; Sickle cell anemia  603903) PMID:20301551
- HGF: green, (unknown) PMID:18564920
- HRAS: green, (other; Vascular malformation/overgrowth syndromes; Extracranial arteriovenous malformations) PMID:31160609 PMID:31637524; (monoallelic; Phakomatosis pigmentokeratotica; Epidermal naevi) PMID:22499344 PMID:22683711; (monoallelic; Costello syndrome 218040) PMID:21396583 PMID:16969868 | red, (other; Extracranial arteriovenous malformations; Vascular malformation/overgrowth syndromes) PMID:31637524 PMID:31160609
- IDH1: green, (monoallelic; Maffucci syndrome; Ollier disease) PMID:22057234
- IDH2: green, (monoallelic; Maffucci syndrome; Ollier disease) PMID:22057234
- IKBKG: green, (x-linked; Incontinentia pigmenti, 308300) PMID:32908217 PMID:29077987; (x-linked; Ectodermal, dysplasia, anhidrotic, lymphedema and immunodeficiency	300301) PMID:11242109
- IRAG1: red, (unknown)
- KDR (kinase insert domain receptor): amber, (monoallelic; {Hemangioma, capillary infantile, susceptibility to} 602089; Hemangioma, capillary infantile, somatic 602089) PMID:30475086 PMID:7596435 | red, (other; Hemangioma, capillary infantile, somatic, MIM#	602089) PMID:11807987 PMID:18931684
- KEL: red, (monoallelic; vein of Galen aneurysm, MONDO:0015196) PMID:30578106 PMID:37978175
- KIF11 (kinesin family member 11): green, (monoallelic; Microcephaly with or without chorioretinopathy, lymphoedema, or mental retardation, MIM# 152950; MONDO:0007918) PMID:22284827 PMID:25115524
- KRAS: green, (other; Arteriovenous malformation of the brain, somatic 108010; Vascular malformation) PMID:30677207 PMID:30544177; (monoallelic; Epidermal naevi; Schimmelpenning syndrome) PMID:22499344 PMID:22683711; (monoallelic; Cardiofaciocutaneous syndrome 2 615278; Noonan syndrome 3 609942) PMID:21396583 | red, (other; Arteriovenous malformation of the brain, somatic 108010; Vascular malformation) PMID:30677207 PMID:30544177
- KRIT1: green, (monoallelic; Cavernous malformations of CNS and retina, 116860; Cerebral cavernous malformations-1, 116860) PMID:10508515 PMID:20301470; (monoallelic; Cerebral cavernous malformations-1 116860; Cavernous malformations of CNS and retina 116860) PMID:29593473 PMID:16571644
- KRT1: green, (monoallelic; Ichthyosis histrix; Epidermolytic hyperkeratosis) PMID:28532675 PMID:17255957
- KRT10: green, (monoallelic; Epidermolytic hyperkeratosis; Pachyonychia congenita) PMID:25495838 PMID:29135017
- LATS1: red, (monoallelic; cerebral cavernous malformations MONDO:0031037) PMID:35986120
- LRRC8C: amber, (monoallelic; TIMES syndrome MIM#621056) PMID:39623139
- LZTR1: green, (both monoallelic and biallelic; Schwannomatosis-2, susceptibility to 615670; Noonan syndrome 10 616564) PMID:25795793 PMID:29469822
- MAP2K1: green, (other; Arteriovenous malformation; Intramuscular fast-flow vascular anomaly) PMID:31486960 PMID:28190454; (monoallelic; Cardiofaciocutaneous syndrome 3 615279) PMID:21396583 PMID:23321623 | amber, (monoallelic; vascular malformations) PMID:29461977 | red, (other; Intramuscular fast-flow vascular anomaly; Arteriovenous malformation) PMID:31486960 PMID:29461977
- MAP2K2: green, (monoallelic; Cardiofaciocutaneous syndrome 4 615280) PMID:21396583 PMID:23379592
- MAP3K3: green, (other; Verrucous venous malformation; Cerebral cavernous malformations 5, MIM# 621032) PMID:10700190 PMID:25728774; (monoallelic; Verrucous haemangiomas) PMID:25728774 | red, (other; Verrucous venous malformation) PMID:10700190 PMID:25728774
- MDFIC: green, (biallelic; Lymphatic malformation 12 - MIM#620014)
- MET: amber, (other; lymphovenous malformation; overgrowth) | red, (both monoallelic and biallelic) PMID:18564920
- MPI: red, (biallelic)
- MTOR: green, (monoallelic; Hypomelanosis of Ito/Blaschko-linear hypopigmentation) PMID:27159400 | amber, (other; Smith-Kingsmore syndrome 616638; Focal cortical dysplasia, type II, somatic 607341) PMID:29174369 PMID:28892148 | red, (other; Smith-Kingsmore syndrome 616638; Focal cortical dysplasia, type II, somatic 607341) PMID:28892148 PMID:29174369
- MVD: green, (monoallelic; Linear porokeratosis; Porokeratosis 7, multiple types, MIM# 614714) PMID:30942823 PMID:33491095
- MYH11: red, (monoallelic; Aortic aneurysm, familial thoracic 4, 132900; moyamoya-like angiopath) PMID:16444274 PMID:32081817
- NF1: green, (monoallelic; Neurofibromatosis, type 1 162200; Neurofibromatosis-Noonan syndrome 601321) PMID:19845691 PMID:16380919; (monoallelic; Moyamoya disease; Neurofibromatosis, type 1 162200) PMID:10754001; (monoallelic; Neurofibromatosis type I, MIM#162200) PMID:14605872 PMID:17668375
- NF2: green, (monoallelic; Schwannomatosis, somatic 162091; Meningioma, NF2-related, somatic 607174) PMID:29409008
- NOS3: amber, (biallelic; Moyamoya disease 8, MIM# 621469) PMID:36941667 PMID:37383439
- NRAS: green, (other; Kaposiform lymphangiomatosis; Sporadic vascular malformation) PMID:30542204 PMID:29461977; (monoallelic; Noonan syndrome 6 613224) PMID:19775298 PMID:19966803; (monoallelic; Noonan syndrome; Melanocytic naevi) PMID:22499344 PMID:24006476 | red, (other; Kaposiform lymphangiomatosis; Sporadic vascular malformation) PMID:30542204 PMID:29461977
- NSD1: green, (monoallelic; Sotos syndrome 1 117550) PMID:26738611 PMID:9781911
- PCNT (pericentrin): green, (biallelic; Microcephalic osteodysplastic primordial dwarfism, type II 210720; Moyamoya disease) PMID:15368497 PMID:34978779
- PDCD10: green, (monoallelic; Cerebral Cavernous Malformations; Cerebral cavernous malformations 3) PMID:15543491 PMID:20301470 | amber, (monoallelic; Cerebral cavernous malformations 3)
- PDGFRB: green, (monoallelic; aneurysm; scoliosis); (monoallelic; Kosaki overgrowth syndrome MIM#616592) PMID:32291752
- PIEZO1: green, (both monoallelic and biallelic; Dehydrated hereditary stomatocytosis with or without pseudohyperkalemia and/or perinatal edema 194380; Lymphatic malformation 6 616843) PMID:26333996 PMID:26387913
- PIK3CA: green, (monoallelic; Cerebral cavernous malformations 4, MIM#619538) PMID:34496175; (monoallelic; Congenital Lipomatous Overgrowth, Vascular Malformations, and Epidermal Nevi; Megalencephaly-Capillary Malformation-Polymicrogyria Syndrome MIM#602501) PMID:22729224 PMID:23246288; (monoallelic; Vascular malformations; PIK3CA-related overgrowth syndromes) PMID:22499344 PMID:23100325; (other; Megalencephaly-capillary malformation (MCAP) syndrome; Cowden syndrome 5 615108) PMID:22729224 PMID:23246288
- PIK3R1 (phosphoinositide-3-kinase regulatory subunit 1): green, (other; capillary malformation MONDO:0016231, PIK3R1-related) PMID:29174369 PMID:34040190 | red, (other; capillary and lymphatic malformation) PMID:29174369
- PIK3R2: green, (monoallelic; Megalencephaly syndromes) | red, (monoallelic; Megalencephaly-polymicrogyria-polydactyly-hydrocephalus syndrome 1 603387) PMID:22729224 PMID:28502725
- PKD1: green, (both monoallelic and biallelic; Polycystic kidney disease, adult type I  173900)
- PKD2: amber, (monoallelic; Polycystic kidney disease 2  613095)
- PMM2: green, (biallelic; Congenital disorder of glycosylation, type Ia 212065) PMID:9762608 PMID:15645285
- PMVK: amber, (monoallelic; Linear porokeratosis; Porokeratosis 1, multiple types, MIM# 175800) PMID:30942823 PMID:26202976
- PORCN (porcupine O-acyltransferase): green, (x-linked; Focal dermal hypoplasia (MONDO:0010592; MIM#305600)) PMID:17546030 PMID:19309688
- PPP1CB: green, (monoallelic; Noonan syndrome-like disorder with loose anagen hair 2 617506) PMID:27264673 PMID:27681385
- PTEN: green, (monoallelic; Cowden syndrome 1, MIM# 158350; Bannayan-Riley-Ruvalcaba syndrome) PMID:32196895; (monoallelic; Epidermal naevi; Cowden syndrome) PMID:12471211 PMID:10749983
- PTPN11: green, (monoallelic; Noonan syndrome 1 163950; LEOPARD syndrome 1 151100) PMID:17497712 PMID:12634870 | red, (monoallelic; Noonan syndrome; Noonan syndrome with lentigines (LEOPARD)); (monoallelic; LEOPARD syndrome 1 151100; Noonan syndrome 1 163950) PMID:27193571 PMID:24939587
- PTPN14: green, (biallelic; Choanal atresia and lymphedema, 613611) PMID:24167460 PMID:20826270 | red, (biallelic; Choanal atresia and lymphedema 613611) PMID:22233626 PMID:29932521
- RAF1: green, (monoallelic; Noonan syndrome 5 611553; LEOPARD syndrome 2 611554) PMID:17603483 PMID:17603482
- RASA1: green, (monoallelic; Capillary malformation-arteriovenous malformation 1 (608354)) PMID:31300548 PMID:30635911; (monoallelic; Capillary malformation-arteriovenous malformation 1 608354) PMID:26969842 PMID:22342634; (monoallelic; Parkes Weber syndrome; Capillary malformation-arteriovenous malformation, 608354) PMID:14639529; (monoallelic; Capillary malformation-arteriovenous malformation, MIM# 608354) PMID:14639529 PMID:29891884 | amber, (monoallelic; Capillary malformation-arteriovenous malformation syndrome) PMID:30635911 PMID:24038909
- RHOA: green, (monoallelic; Blaschko-linear hypopigmentation syndrome) PMID:31570889
- RIT1: green, (monoallelic; Noonan syndrome 8 615355) PMID:23791108 PMID:24939608
- RNF213: green, (monoallelic; susceptibility to Moyamoya disease 2, (MIM# 607151)) PMID:21048783 PMID:28635953
- RORC: amber, (monoallelic; Lymphoedema) PMID:32960152
- SAMHD1: green, (biallelic; Moyamoya disease) PMID:20653736 PMID:21402907
- SETD5: amber, (monoallelic; Moya Moya; Mental retardation, autosomal dominant 23, MIM#	615761) PMID:31474762
- SHANK3: green, (monoallelic; Phelan-McDermid syndrome, MIM# 606232; MONDO:0011652) PMID:31319798
- SHOC2: green, (monoallelic; Noonan-like syndrome with loose anagen hair 607721) PMID:23918763 PMID:19684605
- SLC2A10: green, (biallelic; 208050; Moyamoya disease) PMID:16550171
- SMAD4: green, (monoallelic; Juvenile polyposis/hereditary hemorrhagic telangiectasia syndrome  175050); (monoallelic; Juvenile polyposis/hereditary hemorrhagic telangiectasia syndrome, 175050)
- SMAD9: amber, (monoallelic)
- SMO: green, (monoallelic; Curry-Jones syndrome, MIM#601707) PMID:27236920
- SOS1: green, (monoallelic; Noonan syndrome 4 610733) PMID:19438935 PMID:17143285 | amber, (monoallelic; Noonan syndrome 4 610733) PMID:29907801 | red, (monoallelic; Noonan syndrome 4 610733) PMID:29907801
- SOS2: green, (monoallelic; Noonan syndrome 9 616559) PMID:25795793 PMID:26173643
- SOX18: green, (both monoallelic and biallelic; Hypotrichosis-lymphedema-telangiectasia syndrome, MIM#	607823; Hypotrichosis-lymphedema-telangiectasia-renal defect syndrome, MIM#	137940) PMID:12740761 PMID:24697860; (both monoallelic and biallelic; Hypotrichosis-lymphedema-telangiectasia syndrome, 607823; Hypotrichosis-lymphedema-telangiectasia-renal defect syndrome	137940) PMID:26148450 PMID:12740761
- SPRED1: green, (monoallelic; Legius syndrome 611431) PMID:19366998 PMID:17704776; (monoallelic; Legius syndrome, MIM#	611431) PMID:27423141
- STAMBP: green, (biallelic; Microcephaly-capillary malformation syndrome, MIM# 614261) PMID:23542699
- TEK: green, (monoallelic; Venous malformations, multiple cutaneous and mucosal (600195); Blue rubber bleb naevus syndrome) PMID:27519652; (monoallelic; Venous malformations, multiple cutaneous and mucosal 600195) PMID:19888299 | amber, (monoallelic; Venous malformations, multiple cutaneous and mucosal, 600195) PMID:27519652
- THSD1: amber, (monoallelic; subarachnoid hemorrhage) PMID:27895300
- TIE1: green, (monoallelic; Lymphatic malformation 11, MIM#	619401) PMID:32947856 PMID:24764452
- TSC1: green, (monoallelic; Tuberous sclerosis-1, MIM# 191100); (monoallelic; Tuberous sclerosis-1 191100; Lymphangioleiomyomatosis 606690)
- TSC2: green, (monoallelic; Lymphangioleiomyomatosis, somatic 606690; ?Focal cortical dysplasia, type II, somatic 607341); (monoallelic; Tuberous sclerosis-2, MIM# 613254)
- TTR: red, (monoallelic; Amyloidosis, hereditary, transthyretin-related 105210; Carpal tunnel syndrome, familial	115430) PMID:31118583 PMID:30120737
- UNC45A: green, (biallelic; Osteootohepatoenteric syndrome, MIM# 619377; Cholestasis) PMID:29429573 PMID:35575086
- VEGFC: green, (monoallelic; Lymphedema, hereditary, ID	615907 (Primary Lymphoedema, Milroy-like)) PMID:30071673 PMID:24744435
- YY1AP1: green, (biallelic; Grange syndrome, 602531)
- ZNHIT3: red, (biallelic; PEHO syndrome, 260565) PMID:28335020

Panel: Vascular Malformations SuperPanel
Parent terms: is a Cardiovascular disorders
